MSGN1 (mesogenin 1)
Homo sapiens, ChEA3 tissue library, hematopoietic

Content: genes co-expressed with the factor in samples of this tissue

Co-expressed genes (300):
LRRC14B TCL1B ITIH3 RP5-884M20.4 RP11-443C10.3 TCP11X2 CDY11P OR2H1 RP13-225O21.5 RP11-54J7.2 AP000859.4 RP13-157F18.2 RP11-799D4.1 LL22NC03-24A12.8 NDUFS5P6 VTA1P1 SPACA1 OR2P1P HMGN2P4 OR7E85P MTCO2P15 CTC-518B2.8 CTD-2503O16.3 BRS3 RP11-42L13.3
ABHD17AP9 TPST2P1 FOXE3 OR10J4 GAGE12E AC087163.2 RP11-432I13.6 KRTAP10-3 MYO18B NRP1 BLACE CUBNP2 IGHVII-65-1 CTD-2503O16.1 MAGEA5P ZNF407 AC087499.7 RP11-1003J3.1 ZNF589 XIRP2 COX6B1P7 FGF1 RP11-357J22.1 COX8C RP11-807H22.6
CNGA2 FOXL2NB RP11-168J5.2 MTCO2P9 MME ADGRD2 TRIML1 TRAV25 ARHGEF10 RPL3L AC104651.2 RP11-624J6.2 TUBB8P7 ADGRG7 CYCSP39 RHBDD3 C22orf31 SEMA6C OR4A16 FRAS1 AC072052.7 LRRC1 OR10J1 ERVFRD-1 VN2R10P
IGHVII-78-1 PRKAG1 MTND6P20 DIPK1C TRAJ18 TRAJ21 AC010980.2 EPHA7 IGHV8-51-1 NLGN4X KRT8P24 CTC-479C5.6 RPEP2 ZNF608 ASB15 TRAV10 ELFN2 HSPD1P6 RP11-817O13.1 MTCL2 PLG FOXL1 TRAV27 MTND4P19 TRDV2
DCDC2C RP11-226P1.1 TMPOP1 MYO3A COL15A1 LEF1 RIOK3P1 NIFKP7 CTC-457E21.5 CD79A OR4A13P MRPL20P1 SEL1L2 NPM1P42 SH2D7 OR7E19P TRAJ1 RPSAP38 TRAJ14 TPTE2P3 ABHD1 RP4-717M23.2 TRAJ24 TRAJ3 ASPSCR1
RP5-981L23.2 SLC11A1 FOXP1 SDS HSP90AB7P SLC34A2 TRAJ2 ELOCP24 TCL1A KDM2B LRFN2 ZP3RP RFESDP1 RPL29P32 CD19 AC009237.4 AC018892.8 RP4-742C19.12 SEPTIN9 PAX5 RP11-64C12.7 RCAN1 KRT76 PCSK5 TRAJ13
SYT14 DRD3 ZNF423 RP3-403A15.5 CLIP2 NRP2 IFNA4 CCDC169 KB-1517D11.2 NOL4 RP11-240G22.1 SAMD4A DTWD1 CYGB RP11-574M7.2 KRTAP13-2 LINC02914 CHST15 NETO1 CNDP1 DPEP1 ORMDL3 CENPUP1 NSUN5P1 RP11-533K9.3
PDE6C TRAJ5 CREB3L1 TMCC3 PLRG1 RWDD2A AK7 S100A1 CPA1 SLC5A4 CDH15 CHMP1B2P ISY1-RAB43 BANK1 RAG1 TRAJ7 LRRC69 TTC7A OR2S2 RP11-325O24.2 KCNS3 KRTAP17-1 PLEKHG4B HLA-Z TRBV6-3
FANCA EYA4 TRAJ17 JADE2 RP1-27O5.3 COX6B2 GAPDHP48 KB-1572G7.5 CD22 EVPL OR6C5P RP11-397K18.1 TMEM40 CLCN5 SHCBP1L UHRF1 AC131097.4 MYOZ3 MCCD1P2 TRAV9-2 RDH16 CMTM8 CR2 PANX3 MS4A1
STARD10 GRID2IP RP11-252A24.2 USP9YP10 RP11-153I24.5 UNC93A LAT2 GJC1 SNTN RP11-542E6.3 NT5C3B RP11-305F5.2 RCSD1 ACTG1P9 AHDC1 CCDC158 ZNHIT1 ADPRHL1 USP41P HPS4 TPTE2P2 HMGB3P8 CH17-8C20.4 FCRL3 RP11-681L4.2
LSM3P2 MAPKBP1 SPMIP9 PIK3CD UBTFL5 CLCN4 TRAJ34 SLC17A4 MYO18A TTC22 PLCXD1 BTF3L4P3 SPIRE1 RP11-340E6.1 SBF1 FAM53B AC103564.6 RP11-973N13.2 VPS37B CTC-281F24.5 OR7A5 FRMD4B UMOD SCGB2A2 FMO8P
CEL TPRKBP1 GPX5 CD9 MRPS5 TRAJ26 RP11-420H19.1 OR8I2 CDC20B THAP12P2 SETP12 ZNF541 FSCN2 IARS2P1 PCTP SDK2 PRLHR TRAJ39 ANKRD33 LBX1 ST13P16 QRSL1 CIROZ NPR1 GTF3C5
